# autism spectrum disorder

Organism: Homo sapiens
Source: DISEASES (Jensen lab), knowledge channel; confidence from 1 to 5

A pervasive developmental disorder that is a spectrum of psychological conditions. The disease has symptom widespread abnormalities of social interactions and communication, has symptom severely restricted interests and has symptom highly repetitive behavior.

Genes annotated directly: confidence 5, MedlinePlus (40):
- GRIN2B (glutamate ionotropic receptor NMDA type subunit 2B)
- DYRK1A (dual specificity tyrosine phosphorylation regulated kinase 1A)
- EIF4E (eukaryotic translation initiation factor 4E)
- KCNQ3 (potassium voltage-gated channel subfamily Q member 3)
- KATNAL2 (katanin catalytic subunit A1 like 2)
- ARID1B (AT-rich interaction domain 1B)
- SYN2 (synapsin II)
- SHANK2 (SH3 and multiple ankyrin repeat domains 2)
- GABRB3 (gamma-aminobutyric acid type A receptor subunit beta3)
- ANK2 (ankyrin 2)
- UBE3A (ubiquitin protein ligase E3A)
- MECP2 (methyl-CpG binding protein 2)
- PTEN (phosphatase and tensin homolog)
- CNTNAP2 (contactin associated protein 2)
- SCN2A (sodium voltage-gated channel alpha subunit 2)
- CTNND2 (catenin delta 2)
- DSCAM (DS cell adhesion molecule)
- ASH1L (ASH1 like histone lysine methyltransferase)
- CHD8 (chromodomain helicase DNA binding protein 8)
- ASXL3 (ASXL transcriptional regulator 3)
- TMLHE (trimethyllysine hydroxylase, epsilon)
- CACNA1H (calcium voltage-gated channel subunit alpha1 H)
- RPL10 (ribosomal protein L10)
- KDM5A (lysine demethylase 5A)
- PTCHD1 (patched domain containing 1)
- NLGN1 (neuroligin 1)
- POGZ (pogo transposable element derived with ZNF domain)
- CHD2 (chromodomain helicase DNA binding protein 2)
- SYNGAP1 (synaptic Ras GTPase activating protein 1)
- TBR1 (T-box brain transcription factor 1)
- SYN1 (synapsin I)
- CNTN4 (contactin 4)
- SHANK3 (SH3 and multiple ankyrin repeat domains 3)
- NLGN3 (neuroligin 3)
- NRXN1 (neurexin 1)
- ADNP (activity dependent neuroprotector homeobox)
- MYT1L (myelin transcription factor 1 like)
- RELN (reelin)
- KCNQ5 (potassium voltage-gated channel subfamily Q member 5)
- KDM5B (lysine demethylase 5B)

Further genes annotated to more specific terms (1):
- CACNA1C (calcium voltage-gated channel subunit alpha1 C)

Identifier: DOID:0060041
Synonyms: ASD; Autism Spectrum Disorders
Parent terms: is a pervasive developmental disorder
Child terms with annotated genes: autistic disorder (1)
